GO term: heart contraction
Species: Macaca mulatta
Database: Gene Ontology annotations
Description: The multicellular organismal process in which the heart decreases in volume in a characteristic way to propel blood through the body.
Identifier: GO:0060047
Synonyms: heart beating
Parent terms: is a heart process; part of blood circulation
Child terms with annotated genes: cardiac muscle contraction (44)
Aspect: biological process
Evidence codes: IBA biological aspect of ancestor; IEA electronic annotation; ISS sequence or structural similarity

Genes annotated directly (6):
- ACTC1 (actin alpha cardiac muscle 1): involved in, IBA; IEA
- DNM1L (dynamin 1 like): involved in, IEA
- F6ZX97: involved in, IBA; IEA
- GATA6 (GATA binding protein 6): involved in, IEA
- GPX1 (glutathione peroxidase 1): involved in, IEA
- SOD1 (superoxide dismutase 1): involved in, IEA; ISS

Genes annotated directly: involved in, IBA (5):
SGCZ, MYL7, SGCG, SGCD, RANGRF

Further genes annotated to more specific terms (44):
ANK2, ATP1B1, C9H10orf71, CACNA1C, CACNA1D, CACNA2D1, CACNB2, CASQ2, CSRP3, DLG1, DMD, GPD1L, GRK2, GSN, KCNA5, KCNE3, KCNE4, KCNE5, KCNH2, KCNJ2, KCNJ5, KCNJ8, KCNQ1, MRPS6, MYH13,
MYH6, MYL2, MYL3, MYL4, PIK3CA, PKP2, RYR2, SCN1A, SCN1B, SCN2B, SCN3B, SCN4B, SCN5A, TNNC1, TNNI1, TNNI2, TNNT2, TPM1, TTN
